Organism: Caenorhabditis elegans
Source: WormEnrichr library GO Biological Process AutoRIF Predicted zscore
Set type: genes predicted for the term from their co-expression with genes already linked to it

Genes (200):
acdh-11, acl-12, acox-1.6, acs-22, agxt-1, alh-12, aman-3, attf-4, B0272.3, B0513.90, best-10, bgnt-1.6, C08F11.13, C09G1.3, C14A6.6, C15B12.1, C16A11.7, C16D9.3, C18E9.8, C24H11.2, C25F9.5, C26C6.9, C27A7.5, C27C12.4, C28A5.6,
C28G1.6, C29F5.5, C31H1.1, C33F10.8, C35A5.4, C36H8.1, C38H2.2, C52B9.4, cest-5.2, cest-9.2, clc-26, cpb-2, ctl-1, cyp-32B1, cyp-33C7, dao-3, dct-11, dgat-2, dhhc-13, dhs-2, drr-1, ent-3, erd-2.1, F01D5.8, F10D11.5,
F13A7.7, F14D7.18, F15D3.4, F16F9.4, F20G2.5, F21A3.11, F25F2.1, F26D2.10, F28E10.4, F32B5.1, F35C11.4, F36H12.14, F43E2.6, F44D12.8, F44F1.4, F46C3.7, F47B8.4, F47G6.3, F49E12.10, F49H6.15, F53H8.3, F54H12.8, F56F4.4, F56F4.8, fcmt-1,
fkh-3, fkh-4, gbh-1, glo-4, gmeb-3, gpa-17, gst-42, hdl-1, henn-1, ivns-1, jmjd-1.1, K02E2.7, K07F5.17, K09B11.5, K09C6.7, klp-17, kmo-2, lfe-2, lgmn-1, M02B1.4, M05B5.3, M28.4, mab-7, madd-3, math-20,
math-24, mboa-3, mgrn-1, mom-1, nceh-1, nep-6, nhr-116, nhr-118, nhr-130, nhr-185, nhr-45, nhr-79, nhr-8, nhr-92, nspd-11, nsph-1.1, nte-2, nyn-3, oac-31, oac-50, obr-2, pbo-4, PDB1.1, pdi-6, pfut-1,
pgp-4, pgrn-1, pmp-2, ptp-5.1, pyr-1, R06B10.2, R07E3.1, R08C7.5, R09H10.3, rsd-3, sago-1, samt-1, scrm-5, sfxn-1.2, sgk-1, snf-2, snrp-40.1, spe-18, spe-21, spe-54, spe-55, srsx-27, str-190, sulp-8, T04F8.2,
T07D3.4, T08B1.4, T10B10.8, T10B11.4, T19D12.5, T23F6.3, T25B9.5, T25B9.6, tag-123, tag-191, tap-1, tmbi-4, try-4, ttm-5, ugt-5, ugt-51, ugt-58, ugt-6, vglu-2, vhp-1, vpat-1, W02B12.1, W10G11.19, wee-1.1, wht-4,
wht-8, Y106G6H.1, Y17D7C.3, Y18H1A.11, Y41C4A.1, Y46G5A.22, Y47D7A.3, Y52D5A.2, Y53H1C.3, Y55B1AR.4, Y57A10A.14, Y57A10A.24, Y57G11C.1131, Y59H11AR.6, Y66D12A.11, Y69E1A.3, Y70G10A.1, Y71G12B.30, Y92H12A.2, Y97E10AR.8, zipt-2.1, ZK1290.13, ZK354.8, ZK484.7, ZK816.3

Gene list: transition metal ion transport (GO:0000041)
